Organism: Homo sapiens
Source: Harmonizome dataset HMDB Metabolites of Enzymes
Set type: metabolite
Association: protein-metabolite associations by manual literature curation
Measurement: association by literature curation

Genes (34):
DGAT2 CPT1A CPT1B PNPLA3 MOGAT2 LIPA APOA4 PNPLA4 DGAT1 PNLIPRP1 CES1 CEL MTTP LIPG PNLIPRP2 APOE SLC27A1 MGLL LIPE APOC3 MOGAT3 P4HB APOA5 APOA1 CPT2
APOB LIPF LPL CETP CD36 PNLIP LIPC MOGAT1 PLB1

Gene set: TG(18:3(6Z,9Z,12Z)/14:1(9Z)/18:3(9Z,12Z,15Z))
Link: http://www.hmdb.ca/metabolites/HMDB52950
